ZNF143 (zinc finger protein 143)
Homo sapiens, ChEA3 tissue library, circulatory

Content: genes co-expressed with the factor in samples of this tissue

Co-expressed genes (300):
ZNF304, IQCH, TMCO2, AL360294.1, APOC4, RP11-77O7.1, IGHVII-28-2, UGT2B15, ANGPT4, RP11-294O2.1, UBE2L4, DDO, NPM1P22, ENPP3, RP11-162A23.5, IARS2P1, ZIM3, RPL23AP58, RP1-22N22.1, CCDC77, GPR141, CH17-270A2.2, ITIH1, RP11-255H23.2, RP1-217P22.2,
TMPRSS11BNL, RP11-597G23.1, MRPS31P4, NAP1L6P, COX6B2, RHCE, PDCD10, NPM1P42, TSGA13, MIA2, CEBPZ, KRT18P59, RPL23AP53, EID3, ZNF8-ERVK3-1, PAX3, FLACC1, CASP16P, DPP10, OR1J1, RPL12P10, RPL21P18, DAPL1, RPS12P23, ZNF257,
CFAP299, IGDCC3, BARD1, ALK, ADAD2, FBXO8, RPL9P2, RP11-144C15.1, COX7CP1, RPSAP74, ZNF101P2, SLFN14, AL138479.3, ZNF14, MSNP1, RP11-178C3.6, MRPL37P1, RP11-767N6.2, RP11-701I24.1, AMY1B, RP11-206L10.8, BMS1P16, RP11-805L22.2, RP11-254B13.4, NAP1L4P1,
RP11-290D2.5, SMPD4P1, ABCG5, AASDH, GRM4, TBCAP3, LCT, DMBT1L1, NSRP1P1, RP11-122C5.2, HSD17B7P2, TNFRSF18, HIF1AP1, CCT4P2, CTD-2349P21.1, RP11-829H16.5, IPMKP1, AMZ2P2, RP4-612B18.3, RP11-454H13.1, AC010150.1, IGSF1, RP3-323K23.3, RP11-262M14.2, TRAJ53,
RP11-439K3.4, CTSG, AC090154.1, RP3-437C15.1, AMY1A, FMO4, TSPAN32, CH17-262O2.2, RP11-537I16.2, AC011816.1, CRIP1P4, RP11-310N16.1, RP5-1053E7.2, ZNF277, RP11-328L11.1, RP13-483F6.2, RP11-640N20.1, RP11-161H23.8, CLECL1, TRAJ26, TRAV26-1, SUMO1P1, TRBV14, IL27, RPL38P4,
AC254995.1, RAD1P2, APOOP5, HPCAL4, RP11-307O1.1, TRAV13-1, OR5K2, CCNT2P1, EIF1P4, AC087651.2, RPL30P1, CLEC4A, AL355480.3, AF277315.13, HLA-DRB2, EEF1A1P39, RP11-417B4.3, AB019441.29, PABPC1P3, ATP13A5, AL353898.1, RP3-403A15.1, KB-1410C5.4, OFD1P13Y, OTOG,
HPGDS, FPR2, PABPC1P5, CXorf65, RP11-249C24.12, RFPL2, CD1C, HSPE1P18, PDCD1, RPS15P5, CTLA4, AKR1C7P, GPX2, H2BW1, MYL11, ZNF701, RPS2P45, RP11-187E13.3, KRASP1, FXYD7, ZNF81, CYP2F1, RP11-262D11.2, CTD-2017D15.1, RP11-889L3.4,
RP11-502F1.2, MICOS10P2, FAM209B, S100A8, RP11-478C6.4, SLC52A1, TRGV2, RP11-496H1.1, CYCSP55, RP11-511B7.1, ELOCP32, RP11-183C12.1, AC208162.1, AC225828.1, AC254847.1, RPP38, XXBAC-BCX105G6.12, RPL7AP12, RPS29P13, RP11-356M17.1, CTD-3141N22.1, FRG1KP, EIF1P5, ZNF165, RP11-77K12.7,
DYNLL1P6, RP11-134K1.2, TRGV3, OR10AE3P, RP4-539M6.18, ABHD17AP3, FAAH2, DSG3, NIPA2P2, RP11-490K7.4, CCL15, RP11-402J7.2, AC104843.4, RP11-448G4.2, RP11-164N20.2, CRIP1P2, MISFA, RP11-497K15.1, AC073551.1, RP11-577H5.1, FGF21, RBM8B, ENPP7P8, TRGVB, OR8S1,
RP11-270C12.3, NOP58, ARSF, EED, FCER1A, RP11-108B14.4, H2BW2, WDR48, RP11-344N17.11, ZNF57, CYP2D7, AC105052.1, CATSPERB, RAC1P1, CELA2A, CCL19, KRTCAP3, RFX4, NDUFB4P9, HNRNPA1P3, MORN3, HSP90AB7P, YWHAEP7, RP11-490D19.8, RPL36AP41,
RP11-753C18.8, RP11-504P24.5, AF165138.7, OFD1, ZNF420, GALNTL5, MRPS21P3, C9orf50, HRK, RP4-777O23.3, CTB-88F18.3, IL23R, RP11-425L10.1, RP11-112N19.1, RP11-666A8.11, AC006445.6, SNRPGP1, RP11-216N21.1, RPL29P25, ABCA17P, CFAP96, RP11-507K13.4, ALG10, IPO7P1, TRAF6P1,
RP11-550C4.4, PPIAP20, RP11-91I11.1, RP13-585F24.1, RP4-736I12.1, LPAL2, RP11-686D22.6, TMEM210, CYCSP46, RP11-569A2.2, KATNA1, SH2D1A, RP11-365O16.1, PIWIL3, CTD-2651B20.5, RPL21P40, USP9YP3, TRAV12-3, SEPTIN7P3, RP11-259P15.1, RP11-654E17.2, RP11-39C10.1, RP11-466F5.3, LSM3P3, HMGB1P22
